Gene list: MP_DECREASED_T_HELPER_1_CELL_NUMBER
Species: Mus musculus
Database: MSigDB 2026.2.Mm, Mammalian Phenotype Ontology
Description: reduced number of the subset of the type of T-helper cell whose cytokine production favors cellular immune responses and delayed type hypersensitivity
Exact source: MP:0008087

Members (5):
- Cd274 (CD274 antigen)
- Nkg7 (natural killer cell group 7 sequence)
- Zranb1 (zinc finger, RAN-binding domain containing 1)
- Slc1a5 (solute carrier family 1 (neutral amino acid transporter), member 5)
- Tbx21 (T-box 21)
